THAP1 (THAP domain containing 1)
Homo sapiens, ChEA3 tissue library, innate immunity

Content: genes co-expressed with the factor in samples of this tissue

Co-expressed genes (300):
SNX16, SNAPC1, TRIM64EP, RRAGC, TNFRSF10D, YTHDF3, MYH2, FNDC7, DNAJA1, MRPS31P2, GOLGA6A, LATS2, TRIM75, WASHC2A, GET4, IRS4, TRIM64, SNIP1, NPIPB7, ANKRD26P1, RPSAP44, PCDH19, HSFY3P, GHC-602D8.2, POU1F1,
SOST, CTD-2666L21.1, HNRNPCP1, ZKSCAN8P2, WASHC2C, SSXP10, ANKRD31, IL31, NPY1R, NAALAD2, HOXC13, PTP4A2P1, COX11P1, UCP1, BAAT, RP11-35N6.6, TUFT1, CREBRF, ZNF654, HMGB1P20, NUTM2F, WNT11, C2orf66, RPL23AP80, MYH1,
TPRX2, SLC25A52, AFF4, RP11-2C24.5, RPS15AP36, KRT18P17, SRD5A2, MRPS15P1, TPTE2, OIT3, PCF11, ELOVL4, RAB21, ATP6V1C1, TOP1, OOSP1, TEKT1, PLA2G12B, OVOL3, GAGE10, KRT8P11, BHLHA15, RP11-104H15.12, MAGEA6, CEP162,
RP11-358N4.6, RNASEH1P1, CDKL4, TVP23B, WDR20, CTB-134H23.2, HSD11B2, PKD1L3, LGR5, YTHDF1, HAO2, PYY, GPRC5C, RRN3, C1orf116, MAFG, AP000648.6, IKZF5, AC010731.4, CRY1, OLFM5P, TBCAP3, PIWIL2, RIOK3, FNIP1,
GOLGA6B, PSMD12, SLC25A20P1, DLX2, MAGEB17, RYBP, KRTAP5-1, PPP2R2A, TEX10, AC017104.4, DNAJC27, PSPC1, SUPV3L1, RP11-61N20.3, HSPA6, GAST, ERAS, SIRT1, OR5AU1, PPM1D, RP11-11A9.1, KLHL15, LAMTOR3, CUL3, FGF18,
AC006486.9, CFAP53, SPDYA, LIN52, VN1R13P, POLR2A, C1orf52, DNAJA1P6, ALKAL1, TXNL4B, HSPH1, SPART, SLC25A31, AK6, OR6E1P, STRN3, RP11-313I2.7, SCML1, BEST2, DADB-110M10.7, XXBAC-BPG32J3.19, GRIN2C, CEP85L, STAG1, ALX1,
ZNF211, EVPLL, OPALIN, ARL13B, ZNF721, CFAP20, AQP10, TTC41P, CNTF, S100A14, INTS2, IMPG1, CCDC59, AMPD1, TGM4, DNAJC8, CYP2U1, FGF2, GARIN1A, TBC1D15, NOAZFP, GAL3ST1, KCTD4, MIS12, LVRN,
ATF1, ATF4P3, ATF4P4, AC018804.6, NXT2, BTN1A1, RP11-69M1.4, NUFIP1, GRTP1, HELQ, METTL21C, RCHY1, CDK7, TBC1D22B, ESX1, JPH1, RNFT1P3, MYH4, PARD6G, TINCR, BEND3P3, ENTPD3, MIER3, IQCJ-SCHIP1, HSPA4,
ZBTB2, SLU7, CTRB2, SBNO1, ZBTB11, RPSAP52, FOXD1, NPIPB6, ARF4, HRK, TMEM81, RP11-456P18.2, HLF, CPEB4, RP11-50D9.4, TMPRSS9, LRRC66, RP11-407N17.2, GJC2, DAMA-236L13.19, HNRNPM, ZNF622, GPR3, OVGP1, UGDH,
RP11-175I6.1, RBBP6, LMTK2, RP11-241I20.4, SLC6A13, RP11-589C21.2, RP11-407N17.3, RBM7, ARL5AP3, GP5, HSP90AB2P, RRP8, PP2D1, MAP3K19, GDF9, ZNF670, GABRR2, NPM1P39, CCDC144NL, PLD6, CEP95, TIMM17A, AP001331.1, CCDC117, FOXD4,
RRP15, RP11-849F2.7, SMNDC1, NR2E1, CLDN2, MORF4L1P4, HPX, KCTD8, PLK2, FAM222A, RP11-131O15.2, NPAS4, CWC25, CAMSAP3, DNAJB6, ODF4, YTHDC1, ATOH7, EIF3A, ZCCHC10, DPM1, VN1R67P, CDY18P, TAF13, NPIPB9,
KRT18P21, DNAH10, RP4-791K14.2, RP11-40H19.1, B3GNT4, RP11-428P16.2, VXN, AC073052.1, MRPL18, TRIAP1, WBP4, RP11-446E9.1, MEX3C, GPBP1, TRIM55, RAMAC, TAF3, RAB7A, IP6K1, TIGD3, NPPC, AMMECR1L, GUCY2C, MIMS1, CHM
